RNA accumulation: decreased (part 3 of 3)
Saccharomyces cerevisiae S288C, Saccharomyces Genome Database phenotype annotations

Abundance of a specified RNA or class of RNAs.

Child terms with annotated genes: RNA accumulation: decreased (amitrole) (1); RNA accumulation: decreased (Calcofluor White) (2); RNA accumulation: decreased (tunicamycin) (2); RNA accumulation: decreased (methyl methanesulfonate) (7); RNA accumulation: decreased (KP1019) (2); RNA accumulation: decreased (hydroxyurea) (5); RNA accumulation: decreased (5-fluorouracil) (1); RNA accumulation: decreased (glucitol) (1); RNA accumulation: decreased (edelfosine) (1); RNA accumulation: decreased (2NM-PP1) (1); RNA accumulation: decreased (sodium chloride) (4); RNA accumulation: decreased (cantharidin) (1); RNA accumulation: decreased (isobutanol) (1); RNA accumulation: decreased (nicotinamide) (1); RNA accumulation: decreased (sodium arsenite) (1); RNA accumulation: decreased (1,4-dithiothreitol) (1); RNA accumulation: decreased (allyl alcohol) (1); RNA accumulation: decreased (1-NM-PP1) (1); RNA accumulation: decreased (hydrogen peroxide) (4); RNA accumulation: decreased (aluminium trichloride) (1); RNA accumulation: decreased (calcium dichloride) (1); RNA accumulation: decreased (polyhexamethylene biguanide) (1); RNA accumulation: decreased (4-oxopentanoic acid) (1); RNA accumulation: decreased (sirolimus) (1); RNA accumulation: decreased (acetic acid) (4); RNA accumulation: decreased (vanillin) (1); RNA accumulation: decreased (furfural) (1)

Genes whose perturbation gives this phenotype, continued:
- TEC1: null, classical genetics PMID:16415356; null, systematic mutation set PMID:25009170
- RRP5: null, classical genetics PMID:8896463
- MET30 (ubiquitin-binding SDF ubiquitin ligase complex subunit MET30): activation, classical genetics, minimal sulfur-free lactate, decreased induction of GSH1 mRNA in sulfur-starved cells PMID:39378345; activation, classical genetics, minimal sulfur-free lactate, decreased induction of SAM1 mRNA in sulfur-starved cells PMID:39378345
- TTI1: conditional, classical genetics, elevated temperature (37°C), 18S rRNA reduced relative to wt; 16.9% PMID:18439903
- RPB3: conditional, classical genetics, elevated temperature (38°C) PMID:2685562; conditional, classical genetics, elevated temperature (37°C) PMID:19026778
- RPB4: null, classical genetics PMID:11577101
- GAL11: null, classical genetics, oleate, oleate-induction absent, compared to the wild-type control PMID:19056732
- NCP1: null, systematic mutation set PMID:25009170
- CIA2: repressible, classical genetics, depletion of CIA2 results in reduced levels of 25S and 18S rRNA compared to wt cells, with 25S rRNA  PMID:41231949
- TOM70 (protein channel TOM70): repressible, classical genetics, decreased mRNA levels of many nucleus-encoded mitochondrial proteins including: ATP25, TIM16, MFB1,  PMID:35234609
- TAF4: conditional, classical genetics, elevated temperature (37°C) PMID:12237303; conditional, classical genetics, elevated temperature (37°C) PMID:12840001
- YRR1: unspecified, classical genetics, 59.3% decrease in SNQ2 mRNA levels relative to wt PMID:36899374; unspecified, classical genetics, 63.5% decrease in YOR1 mRNA levels relative to wt PMID:36899374; unspecified, classical genetics, 17.5% decrease in YOR1 mRNA levels relative to wt PMID:36899374; 3 more
- STB6: null, systematic mutation set PMID:25009170
- AGP2: null, classical genetics, down-regulation of the mRNA of genes encoding subunits of the F1F0 ATP synthase including ATP6 and A PMID:38776347; null, classical genetics, down-regulation of the mRNA of genes encoding subunits of the cytochrome c oxidase complex including PMID:38776347
- BRR2: repressible, classical genetics, accumulation of pre-mRNA and loss of spliced mRNA PMID:8670905
- YBL029C-A (uncharacterized protein): null, systematic mutation set PMID:25009170
- SPA2: null, classical genetics, alpha-factor, mating pheromone induction of SLT2 abolished PMID:12878605
- PHO91: null, classical genetics, EAF1 mRNA level significantly decreased ~1.8 fold relative to wt cells PMID:32462239; null, classical genetics, YNG1 mRNA level increased 1.6 to 1.8-fold relative to wt cells PMID:32462239
- TAF1: conditional, classical genetics, elevated temperature (37°C), decreased transcription of CLN1, CLN2, PCL1, PCL2 but not CLN3 mRNAs PMID:9288741; conditional, classical genetics, elevated temperature (37°C), decreased transcription of S-phase, B-type cyclins CLB5 and CLB6 PMID:9288741; conditional, classical genetics, elevated temperature (37°C), decreased transcription of subset of genes including: RPS5, RPS10, RPS30 and PPA1 PMID:9288742; 1 more
- MAK21: repressible, classical genetics PMID:23209026
- FHL1: null, classical genetics PMID:15616569
- ECO1: conditional, classical genetics, elevated temperature (37°C) PMID:22719263
- TAF7: conditional, classical genetics, elevated temperature (37°C) PMID:12840001
- RSP5: conditional, classical genetics, elevated temperature (37°C) PMID:21665996
- RIM101: null, systematic mutation set PMID:25009170; null, classical genetics, decreased expression of PMR1 irrespective of calcium-induced stress (0.2 M CaCl2), where both mutant PMID:32891431
- DIP2: repressible, classical genetics PMID:12068309; repressible, classical genetics PMID:15489292
- HAS1 (ATP-dependent RNA helicase HAS1): repressible, classical genetics PMID:15242642
- YBL029W: null, systematic mutation set PMID:25009170
- GET2: null, classical genetics, glucose, 2-fold or greater reduction in the expression of a HAP4 promoter driven lacZ reporter in glucose-gro PMID:33901283
- TAF5: conditional, classical genetics, elevated temperature (37°C) PMID:11585915
- HTD2: null, classical genetics, mitochondrial tRNA processing by RNAse P is generally impaired, including processing of tRNAs from t PMID:18779316
- TAH1: null, classical genetics, accumulation of reduced levels of mature U3 snoRNA, and truncated U3 snoRNA, with corresponding accu PMID:18268104
- FUS1: null, classical genetics, alpha-factor, mating pheromone induction of SLT2 abolished PMID:12878605
- HIT1: null, classical genetics PMID:25170085; reduction of function, classical genetics, elevated (37°C), defective rRNA processing and decreased steady-state box C/D snoRNA levels PMID:35843310
- BUD27 (prefoldin-like protein): null, classical genetics, mutant shows reduced accumulation of snR14, snR6, RPR1, and SCR1 RNAs PMID:26423792
- PTA1: conditional, classical genetics, elevated temperature (37°C), 18S rRNA reduced relative to wt; 22.4% PMID:18439903
- PET130: conditional, classical genetics, permissive temperature (30°C), reduction in levels of mitochondrial tRNAs at both permissive and restrictive temperatures PMID:30759361
- YAP5: null, classical genetics, decreased expression of AIF1 mRNA relative to wt cells PMID:38467538
- QRI5: null, classical genetics PMID:16339141
- RPB9 (DNA-directed RNA polymerase II core subunit RPB9): null, classical genetics, presence of galactose (inducing conditions) PMID:17179178
- VIR1: null, homozygous diploid, meiosis, decrease in the level of SIZ1 mRNA at 4 hours in meiosis-inducing conditions PMID:36930734; null, homozygous diploid, meiosis, ~2-fold decrease in level of IME2 mRNA in meiosis-inducing conditions PMID:36930734; null, homozygous diploid, meiosis, ~2-fold decrease in the level of IME1 mRNA at 8 and 12 hours in meiosis-inducing conditions PMID:36930734
- RIM9: null, classical genetics, decreased expression of PMR1 irrespective of calcium-induced stress (0.2 M CaCl2), where both mutant PMID:32891431
- IPI3: repressible, classical genetics PMID:14759368; conditional, classical genetics, elevated temperature (37°C), decreased levels of mature 5.8S rRNA; indicative of a mild delay in early pre-rRNA processing steps PMID:15528184
- RRN6: conditional, classical genetics, elevated temperature (36°C) PMID:1871118
- NNR1 (NADHX epimerase): null, systematic mutation set PMID:25009170
- HEM1: null, classical genetics PMID:24185863
- KAR5: null, systematic mutation set PMID:25009170
- RPD3: unspecified, classical genetics, similar results noted with IME2 mRNA PMID:10655212; null, classical genetics, decreased transcription of the rDNA non-transcribed spacer (NTS) region PMID:22621897
- RRN3: conditional, classical genetics, elevated temperature (36°C) PMID:1871118; conditional, classical genetics, elevated temperature (37°C), decreased abundance of 35S pre-rRNA PMID:23962978
- RPS14B: null, classical genetics PMID:2277060
- SDC1: null, classical genetics, decreased steady state levels of EST3 mRNA, which encodes a telomerase subunit PMID:36416860; null, classical genetics, decreased steady state levels of TEN1 mRNA, which encodes a telomere maintenance factor and subunit  PMID:36416860
- SLX9: null, classical genetics PMID:17018574
- NSA2: repressible, classical genetics, decreased accumulation of mature 5.8 S and 25 S rRNA species PMID:16861225
- RET1: reduction of function, classical genetics, mutant Ret1p is mislocalized to the cytoplasm PMID:16536744
- SNR128: repressible, classical genetics PMID:2406561
- BOL3: null, systematic mutation set PMID:25009170
- REA1: repressible, classical genetics, decreased levels of mature 5.8S rRNA and increased 7S pre-rRNA; 35S pre-RNA and 23S rRNA accumulate; PMID:15528184
- ESS1: conditional, classical genetics, elevated temperature (37°C), dramatic reduction in the levels of CLB2 mRNA PMID:10899126
- RPM2: reduction of function, classical genetics PMID:11404323
- RIM4: null, classical genetics, substantially reduced levels of HOP1 mRNA, an early sporulation transcript PMID:10806425; null, classical genetics, substantially reduced levels of IME2 mRNA, an early sporulation transcript PMID:10806425; null, classical genetics, substantially reduced levels of SPO13 mRNA, an early sporulation transcriptt PMID:10806425
- RRP6: null, classical genetics PMID:10611239; null, classical genetics, chronologically aged cells PMID:18022365; null, classical genetics, elevated temperature (37°C), quantity of ALG7 mRNA, encoding a protein involved in glycosylation, is decreased relative to wt PMID:33439673; 3 more
- ZWF1: null, classical genetics, glucose-containing, downregulation of ALD6 mRNA in comparison to wt after 12 hours in glucose-containing media during fe PMID:39273244; null, classical genetics, glucose-containing, downregulation of GND1 mRNA in comparison to wt after 12 hours in glucose-containing media during fe PMID:39273244
- TPK2: null, classical genetics PMID:9811878; null, classical genetics, reduced expression of YGP1 mRNA relative to wt using a lacZ reporter PMID:39065219; null, classical genetics, reduced expression of YRO2 mRNA relative to wt using a lacZ reporter PMID:39065219
- NTR2: conditional, classical genetics, elevated temperature (37°C), 18S rRNA reduced relative to wt; 9.0% PMID:18439903
- UBP14: null, classical genetics, highly downregulated PMID:16361226
- GSH1: null, classical genetics, sulfur starvation, reduction in the transcription of ATG1, ATG8, ATG9 and ATG41 mRNAs relative to wt cells when grown i PMID:39138175
- VMA2 (H(+)-transporting V1 sector ATPase subunit B): null, classical genetics, glucose, 2-fold or greater reduction in the expression of a HAP4 promoter driven lacZ reporter in glucose-gro PMID:33901283
- TAO3: null, classical genetics, decreased expression of several Ace2p-regulated genes including CTS1, SCW11, DSE1, DSE2, DSE3 and DS PMID:12972564
- FCF1: repressible, classical genetics PMID:16762320; repressible, classical genetics PMID:16769905; conditional, classical genetics, elevated temperature, 18S rRNA reduced relative to wt; 11.0% PMID:18439903
- SOD1: null, classical genetics, 1.4-fold reduction in the expression of ADH1 mRNA in the null mutant PMID:36614102; null, classical genetics, 1.9-fold reduction in the expression of ALD2 mRNA in the null mutant PMID:36614102; null, classical genetics, 4.7-fold reduction in the expression of ALD3 mRNA in the null mutant PMID:36614102
- NPL3: null, classical genetics, late S | hydroxyurea (75mM), decrease in abundance of telomeric R-loops in hydroxyurea-treated, late S-phase cells PMID:32026548
- RPA43: null, classical genetics, cells kept alive by glucose repressible construct expressing rRNA transcript from RNA pol II promote PMID:7592632
- MGA2: null, classical genetics, iron-deficient | bathophenanthroline disulfonic acid (100μM), up‐regulation of FET3 mRNA in response to iron deprivation is markedly attenuated in the null mutant PMID:41988931; null, classical genetics, iron-deficient | bathophenanthroline disulfonic acid (100μM), up‐regulation of FIT3 mRNA in response to iron deprivation is markedly attenuated in the null mutant PMID:41988931; null, classical genetics, iron-deficient | bathophenanthroline disulfonic acid (100μM), up‐regulation of FTR1 mRNA in response to iron deprivation is markedly attenuated in the null mutant PMID:41988931
- BCD1: repressible, classical genetics PMID:12837249
- RIM15: null, classical genetics, acetic acid (4.2g/L) PMID:38539794; reduction of function, classical genetics, acetic acid (4.2g/L) PMID:38539794
- MCD1: conditional, classical genetics, permissive temperature (31°C), downregulation of many genes involved in cell wall organization and biogenesis including GUK1 mRNA PMID:33683362; conditional, classical genetics, permissive temperature (31°C), downregulation of many genes involved in cell wall organization and biogenesis including PSA1 mRNA PMID:33683362
- BFR2: repressible, classical genetics PMID:15590835
- TAF13: conditional, classical genetics, elevated temperature (37°C) PMID:10864925; conditional, classical genetics, elevated temperature (37°C) PMID:12840001
- PIH1: null, classical genetics, accumulation of reduced levels of mature U3 snoRNA, and truncated U3 snoRNA, with corresponding accu PMID:18268104
- PMA1: unspecified, classical genetics PMID:19797769
- ESF2: repressible, classical genetics PMID:15964808
- RPA14: null, classical genetics, elevated temperature (38°C) PMID:7768955
- DRN1: null, systematic mutation set PMID:25009170
- SMK1: conditional, homozygous diploid, elevated temperature (34°C), expression of SPS100, a late meiotic gene, is reduced at elevated temperature but less severe than t PMID:9135146; null, homozygous diploid, expression of DIT1, a middle/late meiotic gene, is reduced to 25% of that observed in wt cells PMID:7958885; null, homozygous diploid, expression of SPS100, a late meiotic gene, is reduced to 7% of that observed in wt cells PMID:7958885
- YVH1: null, homozygous diploid, sporulation medium, decreased induction PMID:8896280; null, homozygous diploid, sporulation medium, decreased induction; 50% PMID:8896280; null, classical genetics PMID:19797078
- ENP1: repressible, classical genetics PMID:15590835
- HAA1: null, classical genetics, reduction in the levels of TPO2 mRNA relative to wt using a lacZ reporter PMID:39065219; null, classical genetics, reduction in the levels of YGP1 mRNA relative to wt using a lacZ reporter PMID:39065219; null, classical genetics, reduction in the levels of YRO2 mRNA relative to wt using a lacZ reporter PMID:39065219
- REG1: null, classical genetics, expression not more than two fold less than wildtype PMID:16361226
- NOP58: repressible, classical genetics PMID:10094313
- RNA15: conditional, classical genetics, elevated temperature (37°C) PMID:17296737; conditional, classical genetics, elevated temperature (37°C) PMID:18234838
- URB2: repressible, classical genetics PMID:15242642
- MTO1: null, classical genetics, steady-state accumulation of different mitochondrial tRNA species differs PMID:20004207
- TOR1: null, classical genetics, YPGL, decrease in the expression of PCK1, a gluconeogenesis gene, in rich media containing a non-fermentab PMID:33984024
- SRB4: conditional, classical genetics, elevated temperature (37°C) PMID:7753848
- TAF9: conditional, classical genetics, permissive temperature (25°C) | alpha-factor block release, reduction in maximal levels of PCL2 and CLB5 mRNA at START; maximal expression of PCL1, CLN2 and PCL PMID:10747053; conditional, classical genetics, elevated temperature (37°C) PMID:12840001
- NDT80: null, homozygous diploid, sporulation medium, induction of middle-sporulation gene (CLB1, CLB3, CLB4, CLB5, and CLB6) expression is absent PMID:9660952; unspecified, homozygous diploid, sporulation medium, induction of middle-sporulation gene (SPS1, SPS4, and SMK1) and late-sporulation gene (SPS100) expre PMID:9742092
- PEX25 (Pex25p): null, systematic mutation set PMID:25009170
- NOB1: repressible, classical genetics, increase in 20S pre-rRNA PMID:19893492
- PXR1: null, classical genetics PMID:12107183
- SMC1: conditional, classical genetics, elevated temperature (37°C) PMID:22719263
- CPR1: null, homozygous diploid, cells incubated in sporulation medium, IME2 mRNA levels are also decreased PMID:15643056
- HFA1: null, classical genetics, mitochondrial tRNA processing by RNAse P is generally impaired, including processing of tRNAs from t PMID:18779316
- SWI5: null, classical genetics, significant decrease in the expression of SRL3 mRNA in the null mutant in asynchronous cells; simila PMID:39285615
- KAR4: null, homozygous diploid, meiosis, levels of IME1 mRNA is reduced relative to wt between 8-12 hours of a meiotic time course PMID:37603553; null, homozygous diploid, sporulation, 2-fold or greater defect in expression of AMA1 mRNA, an IME1-dependent gene; other genes with simila PMID:37639444; null, homozygous diploid, sporulation, delayed and reduced transcription of IME1 mRNA during the first 12 hours of meiosis PMID:37639444; 2 more
- IWR1 (Iwr1p): null, classical genetics, similar phenotype seen for PHO5, PHO84, and SUC2 mRNAs PMID:19679657
- RMD9: null, classical genetics PMID:17194787
- RPA12: conditional, classical genetics, elevated temperature (36°C) PMID:1871118
- PEP5: null, systematic mutation set PMID:25009170
- RRP43: repressible, classical genetics PMID:9973615
- RRP14: repressible, classical genetics PMID:17804645
- HYM1: unspecified, classical genetics, similar results noted with IME2 mRNA PMID:10655212; null, classical genetics, decreased expression of several Ace2p-regulated genes including CTS1, SCW11, DSE1, DSE2, DSE3 and DS PMID:12972564
- ZNF1: null, classical genetics, glucose (2%), 2.5-fold down-regulation of GSY1, ATH1, NTH1 and SMI1 relative to wt in glucose-grown cells PMID:34105981; null, classical genetics, glucose (2%) | ethanol (10%), decreased expression of FAS1 during the early response to treatment with ethanol PMID:34105981; null, classical genetics, glucose (2%) | ethanol (10%), down-regulation of FKS1, SED1 and SMI1 relative to wt in glucose-grown cells in response to treatmen PMID:34105981; 2 more
- TRA1: null, classical genetics, stationary, downregulation of CTA1 mRNA in stationary phase mutant cells relative to wt PMID:36315064; null, classical genetics, stationary, downregulation of CTT1 mRNA in stationary phase mutant cells relative to wt PMID:36315064; null, classical genetics, stationary, downregulation of DCI1 mRNA in stationary phase mutant cells relative to wt PMID:36315064; 14 more
- CLB6: overexpression, classical genetics PMID:7651421
- PAF1: null, classical genetics, glucose, 2-fold or greater reduction in the expression of a HAP4 promoter driven lacZ reporter in glucose-gro PMID:33901283; overexpression, classical genetics, reduced levels of ADH1 mRNA when PAF1 is overexpressed using the GAL1 promoter PMID:37977317; overexpression, classical genetics, reduced levels of CDC19 mRNA when PAF1 is overexpressed using the GAL1 promoter PMID:37977317
- RPB11 (DNA-directed RNA polymerase II core subunit RPB11): repressible, classical genetics, presence of galactose (inducing conditions) PMID:17179178
- SLT2: null, classical genetics, cadmium dichloride (30μM), complete inhibition of PIR3 mRNA induction in response to treatment with cadmium, a cell wall remode PMID:32859590; null, classical genetics, cadmium dichloride (30μM), complete inhibition of induction of CLN1 mRNA in response to treatment with cadmium, a cell wall rem PMID:32859590; null, classical genetics, cadmium dichloride (30μM), complete inhibition of induction of CLN2 mRNA in response to treatment with cadmium, a cell wall rem PMID:32859590; 11 more
- HIM1: null, classical genetics, UV (140J/m2), RNR3 expression increased less than two-fold compared to wild-type increase of seven-fold PMID:33128582
- SLG1: null, classical genetics, cells treated with zymolyase, slight decrease in the induction of CRH1 after zymolyase treatment PMID:18184748
- KRR1: repressible, classical genetics PMID:11027267
- RPA190: conditional, classical genetics, elevated temperature (37°C) PMID:3054507; conditional, classical genetics, elevated temperature (37°C), decreased abundance of 35S pre-rRNA PMID:23962978
- IME1: null, homozygous diploid, meiosis, reduction in IME4 mRNA during meiosis relative to wt cells PMID:24269006; null, homozygous diploid, meiosis, reduction in MUM2 mRNA during meiosis relative to wt cells PMID:24269006; null, homozygous diploid, meiosis, reduction in SLZ1 mRNA during meiosis to less than 5% of what is observed in wt cells PMID:24269006; 1 more
- MED2: null, classical genetics PMID:33045248; overexpression, classical genetics PMID:33045248
- YBL028C: null, classical genetics, significant down-regulation of PAH1 mRNA in nucleolar expansion mutants PMID:32973112
- SSF1: null, classical genetics, significant down-regulation of PAH1 mRNA in nucleolar expansion mutants PMID:32973112
- GCN4: null, classical genetics, nitrogen starvation, induction of ART2 mRNA in response to nitrogen starvation is eliminated PMID:32744498; null, classical genetics, sulfur starvation, reduction in the transcription of ATG1, ATG8, ATG9 and ATG41 mRNAs relative to wt cells after sulfur PMID:39138175
- NFU1: null, classical genetics, reduction in the levels of ATP6 mRNA in the strain expressing nfu1-C196F, an allele modeled on a pat PMID:40233434; null, classical genetics, reduction in the levels of COB mRNA in the strain expressing nfu1-C196F, an allele modeled on a path PMID:40233434
- RPB5: conditional, classical genetics, permissive temperature (30°C) PMID:9860960; conditional, classical genetics PMID:17179178; repressible, classical genetics, presence of galactose (inducing conditions) PMID:17179178
- KAE1: reduction of function, classical genetics, galactose-containing, limited reduction in galactose-inducible expression of GAL1 mRNA PMID:19172740; reduction of function, classical genetics, galactose-containing, large reduction in galactose-inducible expression of GAL1 mRNA PMID:19172740; reduction of function, classical genetics, galactose-containing, very large reduction in galactose-inducible expression of GAL1 mRNA PMID:19172740; 1 more
- ETP1 (Etp1p): null, classical genetics, 3-fold reduction in the expression of ACR3 mRNA, assayed using a ACR-lacZ reporter PMID:35323907

Further genes annotated to more specific terms (25):
CAR1, CDC36, CDC37, CLN3, CNB1, DDC1, FUN12, GCN2, GTR1, HMX1, MBF1, MOT2, NCW2, NOT5, PNC1, POP2, RAD9, RTG2, SCH9, SIR4, SNF1, TAP42, TRP5, WTM2, YPR015C
